Parkinson's disease 17
Caenorhabditis elegans, Alliance of Genome Resources disease annotations

A late-onset Parkinson disease that has material basis in heterozygous mutation in the VPS35 gene on chromosome 16q13.

Identifier: DOID:0060897
Synonyms: autosomal dominant Parkinson disease 17; PARK17; Parkinson disease 17; VPS35-RELATED CONDITION
Parent terms: is a autosomal dominant disease; is a late onset Parkinson's disease
Evidence codes: IEA electronic annotation

Associated genes (1):
- vps-35 (Vacuolar protein sorting-associated protein 35): implicated via orthology, IEA based on VPS35 (Hsa), Vps35 (Mmu)
